Structure: mc2DL
Species: Caenorhabditis elegans
Database: WormBase anatomy annotations
Description: Pharyngeal marginal cell
Identifier: WBbt:0004298
Parent terms: is a mc2

Genes expressed here (1):
- glna-1 (glutaminase): WBPaper00005281

Genes expressed here: enriched, WBPaper00061340; WBPaper00065841 (49):
ugt-11, Y73F4A.2, F26E4.7, cyp-33E2, Y37D8A.16, rig-3, ZK836.3, tsp-16, C45B11.6, cest-35.1, nhr-130, agr-1, ergi-1, C54E4.4, F56C9.8, Y70C5C.1, W10C8.6, Y73B6A.3, oig-3, nhr-7, ctg-2, W10C8.4, kin-36, T09B4.4, ncam-1,
aat-1, F07C3.9, srlf-35, K10H10.12, dao-6, F47G9.4, C53B7.3, C01G10.5, ZK622.4, W03F8.6, cyp-33C5, irld-8, pha-4, elo-6, sptl-2, inx-6, lam-3, let-522, W01D2.6, K11H12.5, hsp-17, ceh-2, F09B12.7, F55D12.2

Genes expressed here: enriched, WBPaper00061340 (250):
acs-22, ajm-1, atn-1, B0302.5, best-9, bli-4, C05A9.2, C06B8.7, C10B5.3, C10G8.8, C14B9.2, C30A5.4, C34B2.11, C35A11.2, C36A4.11, C36H8.1, C38H2.3, C44C1.6, C49F8.1, C53C11.5, cdh-5, cdh-8, ceh-53, cest-17, cest-25,
cgr-1, cgt-1, chtb-1, chts-1, cip-2A, cld-9, clec-87, clec-91, col-85, crb-3, crld-1, crp-1, cyp-25A3, cyp-33A1, D1053.4, D2005.6, ddr-2, decr-1.2, dep-1, dhc-1, dhs-25, dnj-27, dsl-7, dve-1, dyci-1,
EEED8.2, egl-26, elo-9, enpl-1, eps-8, ethe-1, exp-2, F01F1.15, F09E10.6, F11E6.8, F14B4.1, F17A9.4, F20A1.4, F22E5.21, F23D12.10, F26F2.8, F28B4.4, F28F5.4, F28F5.6, F28H1.4, F30H5.3, F31E3.12, F35H10.10, F43C11.10, F43G6.16,
F49E10.2, F52E4.5, F52F10.2, F53B3.3, F54C8.7, F54E2.2, F54H12.7, F54H12.8, F55G1.1, F56A8.9, F56D2.3, F57B1.6, F58D5.2, F59B10.3, fat-5, faxc-1, faxc-2, fbxc-38, feh-1, fkh-6, frm-2, gadr-3, gck-1, gcs-1, gei-1,
gldi-7, gln-3, glp-1, gly-2, gpa-4, gst-3, H14N18.4, hgap-2, hsp-16.2, hsp-3, hum-2, hyl-1, ifa-1, ifb-1, ife-5, igcm-1, ina-1, inx-10, K01C8.2, K04G2.12, K06A4.7, K07A1.10, K07A12.8, K10D11.7, K10D3.4,
K11G12.6, kal-1, kin-14, kin-33, lgc-11, lgc-27, lhfp-4, lron-1, lron-8, mxt-1, nas-33, nep-16, nfki-1, nhr-104, nhr-107, nhr-129, nhr-131, nhr-133, nhr-136, nhr-179, nhr-182, nhr-206, nhr-21, nhr-212, nhr-225,
nhr-35, nhr-44, nhr-56, nhr-58, nhr-66, nmgp-1, nspg-5, nssp-25, par-3, pax-1, pdi-6, peb-1, pes-4, pha-2, phg-1, pitr-3, plpr-1, pqn-73, pqn-89, prkl-1, prmn-1, prx-19, ptr-19, ptrn-1, R02F11.1,
R05D7.3, R09D1.12, R09E10.5, ret-1, rfk-1, sec-16A.1, sec-61.A, sel-15, slc-17.8, smg-6, smoc-1, sph-1, spin-2, srb-16, src-2, srz-83, sssh-1, str-173, sulp-3, sup-37, syx-2, T02E9.5, T03F7.7, T06C12.12, T07C4.3,
T10E9.4, T12G3.4, T16G12.8, T20F5.4, T21D12.7, T24D8.6, T25B2.1, T27F7.12, T28C6.8, tag-272, tag-96, tbx-2, tig-2, tmem-218, tmyb-1, tnc-2, tns-1, trhr-1, ttx-1, txt-12, ugt-57, unc-112, vpat-1, vps-45, W04E12.9,
W06F12.2, Y17G9A.4, Y19D10B.6, Y23B4A.1, Y38H6C.20, Y41D4B.14, Y43E12A.2, Y50E8A.5, Y59C2A.2, Y61A9LA.7, Y65A5A.1, Y65B4A.2, Y66D12A.24, Y67D8C.9, yap-1, zig-4, ZK131.11, ZK262.2, ZK265.7, ZK287.4, ZK512.1, ZK899.2, ZK899.3, zmp-2, ztf-16

Genes expressed here: enriched, WBPaper00065841 (209):
abf-5, abf-6, acp-7, adh-1, adss-1, ant-1.2, appg-1, avr-15, B0218.5, B0228.9, bus-19, C01B10.3, C01G10.15, C01G10.17, C01G10.4, C02B8.12, C04A2.15, C05C12.4, C05D12.2, C07E3.3, C09D4.1, C09F12.2, C18A11.1, C27A2.12, C27H5.2,
C30G12.11, C30G4.4, C34E11.2, C37C3.12, C44C10.9, C47E8.9, C50B8.5, C51E3.10, C54D10.10, C55A6.6, cdc-50.B, cdd-1, ceh-34, ceh-45, cepr-104.2, cest-12, cgt-3, cpg-18, cpg-22, crim-1, cyp-13A12, cyp-13A2, cyp-13A5, D1053.3, D1054.8,
D1086.18, dhs-20, F09C6.11, F09C6.12, F09C6.3, F09F9.1, F10A3.17, F13D11.3, F16F9.1, F18G5.6, F20B10.3, F20D6.5, F22F4.9, F23H12.3, F28H7.2, F31D4.8, F31E3.2, F32A5.4, F38H4.3, F41C3.8, F41H10.5, F43D2.6, F49C12.4, F49C12.6, F49C12.7,
F53A9.9, F53G12.18, F54B8.4, F54D1.6, F54D5.15, F55A4.7, F56D5.3, F58E6.11, F59B1.10, faah-1, fath-1, fbxa-29, fbxc-55, fcmt-1, fipr-2, fmo-2, gon-2, gpx-3, gspd-1, gsr-1, gtr-1, hpo-26, hsp-16.20, hsp-43, idpp-1,
idpp-10, idpp-14, idpp-16, idpp-4, ipmk-1, kin-9, lact-3, lact-6, lagr-1, lbp-5, lec-7, lgx-1, lido-17, lim-8, lin-3, lin-33, linc-109, linc-87, M03D4.4, madf-5, marg-1, mlp-1, ncx-8, nhr-10, nhr-117,
nhr-201, nhr-202, nhr-231, nhr-237, nhr-260, nhr-28, nhr-53, npr-41, osta-1, otpl-2, pgp-13, pgp-14, pnc-1, pqn-31, pqn-74, pqn-94, R02C2.7, R07B1.11, R08F11.4, R10D12.7, rga-5, sdz-8, shn-1, sma-5, sms-5,
sox-3, spi-2, srlf-12, srlf-19, srlf-3, srlf-36, srlf-37, srr-3, srr-4, strm-1, sulp-5, T05F1.8, T07F10.3, T16H12.9, T19E7.6, T20B5.2, T21D12.12, T23B3.2, T25G12.11, taf-7.1, tat-2, tat-3, tmd-2, tsp-15, ttr-21,
ttr-23, ttr-26, ttr-27, ttr-28, ttr-29, ttr-33, twk-21, txt-5, uda-1, ugt-24, valv-1, vamp-8, VF13D12L.3, W01A8.8, W02F12.2, W02F12.8, W06H8.2, Y116A8B.4, Y41C4A.11, Y41G9A.5, Y45F10D.2, Y46H3A.4, Y49A3A.4, Y51H7BR.4, Y73F4A.3,
Y87G2A.19, Y9D1A.2, ZC116.1, ZC116.5, ZC328.3, ZK470.6, ZK742.4, ZK792.4, ztf-2
